Organism: Homo sapiens
Source: Enrichr library Rare Diseases GeneRIF ARCHS4 Predictions
Set type: genes associated with a disease
Resource: https://www.ncbi.nlm.nih.gov/gene/about-generif

Genes (200):
A2M, ABL1, ACIN1, ACSL3, ACTN4, ADGRG6, ADIPOR2, AGT, AHCY, AHSG, AJUBA, AKT1, AKT1S1, ALDH4A1, ANKRD52, ANLN, ANO6, AP2B1, AP3D1, APLP2, APOB, ARHGAP35, ASXL1, ATP1A1, ATP2A2,
ATRN, BAG6, BCAR1, BLTP2, BOK, BPIFB2, BSG, CALR, CANX, CARM1, CCAR2, CDC20, CDC42BPB, CEMIP2, CERS2, CHAD, CLIC4, CLPTM1, CLTC, CLUH, CNOT12, COL10A1, COL18A1, CTNNA1, CTNND1,
CYFIP1, DAB2IP, DAG1, DDB1, DLST, DMP1, DVL3, EIF3B, EIF4G1, EIF4H, EPAS1, EPB41L2, EPHA2, ERF, ERGIC1, ERRFI1, ETF1, FAM168B, FLII, FLNB, FUBP3, FUS, GANAB, GCN1, GLUD1,
GPC3, GPR107, GTF3C1, H1-0, HDGF, HDLBP, HNRNPA3, HNRNPL, HNRNPUL1, HUWE1, HYOU1, IBSP, IGFBP1, ILF3, INCENP, IPO7, ITGB5, ITIH2, ITPR3, KHSRP, KIF1C, KIF20A, KIF4A, KIFC1, LAMB1,
LAMB2, LAMC1, LARP1, LASP1, LMNA, LMNB2, LRP5, LRRC59, MAP4, MAPKAP1, MEPE, MFN2, MGAT4B, MINK1, MLEC, MMP15, MOGS, MYO1C, NACC1, NDST1, NECTIN2, NFE2L1, NIBAN2, NID1, NOMO1,
NOMO2, NOP9, OGDH, P4HB, PACSIN3, PALM2AKAP2, PCYT2, PDIA3, PDIA4, PDIA6, PHEX, PKM, PLCB3, PLCG1, PLK1, POFUT1, PRPF19, PRPF8, PRRC2A, PSMD2, PSMD3, PTBP1, PTPA, PTPRK, PTTG1IP,
RAD23B, RHOB, RRBP1, SCAF1, SDF4, SEC61A1, SELENON, SEMA4G, SEPTIN10, SEPTIN2, SH3BP4, SHC1, SLC12A4, SLC38A2, SLC39A14, SLC39A7, SLC4A2, SMG5, SMPD4, SNX33, SPTBN1, SREBF2, STAU1, STIP1, STRN,
SUPT6H, SURF4, SZRD1, TAOK2, TJP1, TJP2, TM9SF3, TM9SF4, TMEM63B, TPD52L2, TPM4, TPX2, TRAM2, TRIM28, TRIP10, U2AF2, UBFD1, UPF1, VAV2, VCP, WWC2, YAP1, ZC3H7B, ZDHHC5, ZNF664

Gene list: Chondroma
